Set: deeply set eye
Species: Homo sapiens
Database: Harmonizome dataset HPO Gene-Disease Associations
Link: http://compbio.charite.de/hpoweb/showterm?id=HP:0000490
Set type: phenotype
Association: gene-phenotype associations by mapping disease genes to disease phenotypes
Measurement: association by data aggregation

Genes (81):
- DNM1L (dynamin 1L)
- ZBTB20 (zinc finger and BTB domain containing 20)
- ZEB2 (zinc finger E-box binding homeobox 2)
- ARNT2 (aryl hydrocarbon receptor nuclear translocator 2)
- CRKL (CRK like proto-oncogene, adaptor protein)
- GJA1 (gap junction protein alpha 1)
- UBE2A (ubiquitin conjugating enzyme E2 A)
- DYRK1A (dual specificity tyrosine phosphorylation regulated kinase 1A)
- CEP57 (centrosomal protein 57)
- PHF6 (PHD finger protein 6)
- HDAC8 (histone deacetylase 8)
- THOC6 (THO complex subunit 6)
- FBN1 (fibrillin 1)
- PRDM16 (PR/SET domain 16)
- ALMS1 (ALMS1 centrosome and basal body associated protein)
- FGFR2 (fibroblast growth factor receptor 2)
- CRPPA (CDP-L-ribitol pyrophosphorylase A)
- STAT3 (signal transducer and activator of transcription 3)
- MAPK1 (mitogen-activated protein kinase 1)
- FMR1 (fragile X messenger ribonucleoprotein 1)
- BCR (BCR activator of RhoGEF and GTPase)
- TMEM237 (transmembrane protein 237)
- SRCAP (Snf2 related CREBBP activator protein)
- MECP2 (methyl-CpG binding protein 2)
- HDAC4 (histone deacetylase 4)
- JAG1 (jagged canonical Notch ligand 1)
- ERCC6 (ERCC excision repair 6, chromatin remodeling factor)
- CHN1 (chimerin 1)
- FGFR3 (fibroblast growth factor receptor 3)
- AGL (amylo-alpha-1,6-glucosidase and 4-alpha-glucanotransferase)
- MEIS2 (Meis homeobox 2)
- ERCC1 (ERCC excision repair 1, endonuclease non-catalytic subunit)
- SH3PXD2B (SH3 and PX domains 2B)
- DIS3L2 (DIS3 like 3'-5' exoribonuclease 2)
- SKI (SKI proto-oncogene)
- RAB3GAP1 (RAB3 GTPase activating protein catalytic subunit 1)
- PLEC (plectin)
- KIF7 (kinesin family member 7)
- STIM1 (stromal interaction molecule 1)
- POC1A (POC1 centriolar protein A)
- ERCC4 (ERCC excision repair 4, endonuclease catalytic subunit)
- POU1F1 (POU class 1 homeobox 1)
- RAI1 (retinoic acid induced 1)
- TAFAZZIN (tafazzin, phospholipid-lysophospholipid transacylase)
- OCRL (OCRL inositol polyphosphate-5-phosphatase)
- OPHN1 (oligophrenin 1)
- NDP (norrin cystine knot growth factor NDP)
- TTI2 (TELO2 interacting protein 2)
- PIK3R1 (phosphoinositide-3-kinase regulatory subunit 1)
- KCNAB2 (potassium voltage-gated channel subfamily A regulatory beta subunit 2)
- SLC9A6 (solute carrier family 9 member A6)
- PYCR1 (pyrroline-5-carboxylate reductase 1)
- KDM5C (lysine demethylase 5C)
- GABRD (gamma-aminobutyric acid type A receptor subunit delta)
- GSC (goosecoid homeobox)
- CDKL5 (cyclin dependent kinase like 5)
- FGF10 (fibroblast growth factor 10)
- FLII (FLII actin remodeling protein)
- LEMD3 (LEM domain containing 3)
- GATA4 (GATA binding protein 4)
- GRIA3 (glutamate ionotropic receptor AMPA type subunit 3)
- FBXO31 (F-box protein 31)
- MEF2C (myocyte enhancer factor 2C)
- SMAD4 (SMAD family member 4)
- COL3A1 (collagen type III alpha 1 chain)
- AP1S2 (adaptor related protein complex 1 subunit sigma 2)
- PIEZO2 (piezo type mechanosensitive ion channel component 2)
- SEPTIN9 (septin 9)
- TBCE (tubulin folding cofactor E)
- HMGA2 (high mobility group AT-hook 2)
- HYLS1 (HYLS1 centriolar and ciliogenesis associated)
- SHANK3 (SH3 and multiple ankyrin repeat domains 3)
- ERCC2 (ERCC excision repair 2, TFIIH core complex helicase subunit)
- PIK3CA (phosphatidylinositol-4,5-bisphosphate 3-kinase catalytic subunit alpha)
- TBC1D20 (TBC1 domain family member 20)
- HHAT (hedgehog acyltransferase)
- TCF4 (transcription factor 4)
- RARS2 (arginyl-tRNA synthetase 2, mitochondrial)
- MYH3 (myosin heavy chain 3)
- UBE3A (ubiquitin protein ligase E3A)
- CREBBP (CREB binding lysine acetyltransferase)
